Organism: Homo sapiens
Source: Enrichr library Rare Diseases AutoRIF Gene Lists
Set type: genes associated with a disease
Resource: https://amp.pharm.mssm.edu/geneshot/

Genes (99):
PPARA, CYP2E1, STAT3, EGF, CHGA, UQCRC1, OPA1, NDUFA9, POLI, PDE3B, ATP5F1B, GCKR, CYP24A1, PRL, PPARG, HEBP1, ALB, OXCT1, SDHA, FH, DUSP1, TYR, RECK, BAD, IGFBP1,
FASN, BOLL, PDE3A, LCAT, CYP46A1, PCK2, IRS2, NFE2L2, CARHSP1, IRS1, CYP27B1, CCR5, RETN, ADIPOQ, SREBF1, EBP, LDLR, ENPP1, GCK, TLR4, C3, UCP1, TP53, ADRB2, NR1H3,
PDK1, PDPK1, VDR, APOE, SIRT1, G6PC1, TFAM, TG, LIF, DNM1L, ADORA1, RARA, STK11, CRTC2, SLC38A3, MFN2, CYP2R1, CASP3, FAS, MLXIPL, HMGCR, SACS, PGC, SRC, DR1,
G6PD, PASK, MIP, GART, GAPDH, RICTOR, CCR2, LRPPRC, KRAS, THRA, FGF21, PPARGC1A, CPT1A, GAN, NPY, DAP, INPPL1, MTOR, PCK1, SCD, SLC2A4, CD68, GPI, GK

Gene set: PEPCK 1 deficiency
